Organism: Mus musculus
Source: MSigDB 2026.2.Mm, GO molecular function

Members (40):
- Ccr1l1 (C-C motif chemokine receptor 1 like 1)
- Gpr35 (G protein-coupled receptor 35)
- Cxcr4 (C-X-C motif chemokine receptor 4)
- Mrgprx2 (MAS-related GPR, member X2)
- Ackr2 (atypical chemokine receptor 2)
- Ackr3 (atypical chemokine receptor 3)
- Mrgprb5 (MAS-related GPR, member B5)
- Cxcr5 (C-X-C motif chemokine receptor 5)
- Mrgpra2a (MAS-related GPR, member A2A)
- Gpr75 (G protein-coupled receptor 75)
- Ccr8 (C-C motif chemokine receptor 8)
- Ccr4 (C-C motif chemokine receptor 4)
- Mrgprb1 (MAS-related GPR, member B1)
- Ccr9 (C-C motif chemokine receptor 9)
- Cxcr3 (C-X-C motif chemokine receptor 3)
- Ccr6 (C-C motif chemokine receptor 6)
- Ccr2 (C-C motif chemokine receptor 2)
- Mrgprb4 (MAS-related GPR, member B4)
- Ackr4 (atypical chemokine receptor 4)
- Cxcr1 (C-X-C motif chemokine receptor 1)
- Ccr3 (C-C motif chemokine receptor 3)
- Mrgpra4 (MAS-related GPR, member A4)
- Ccrl2 (C-C motif chemokine receptor-like 2)
- Ackr1 (atypical chemokine receptor 1)
- Ccr5 (C-C motif chemokine receptor 5)
- Mrgprb3 (MAS-related GPR, member B3)
- Gpr25 (G protein-coupled receptor 25)
- Mas1 (MAS1 proto-oncogene, G protein-coupled receptor)
- Mrgpra9 (MAS-related GPR, member A9)
- Ccr10 (C-C motif chemokine receptor 10)
- Cxcr6 (C-X-C motif chemokine receptor 6)
- Cx3cr1 (C-X3-C motif chemokine receptor 1)
- Ccr7 (C-C motif chemokine receptor 7)
- Cxcr2 (C-X-C motif chemokine receptor 2)
- Xcr1 (chemokine (C motif) receptor 1)
- Ccr1 (C-C motif chemokine receptor 1)
- Mrgprx1 (MAS-related GPR, member X1)
- Mrgprb2 (MAS-related GPR, member B2)
- Mrgprb8 (MAS-related GPR, member B8)
- Mrgpra3 (MAS-related GPR, member A3)

Gene set: GOMF_G_PROTEIN_COUPLED_CHEMOATTRACTANT_RECEPTOR_ACTIVITY
G protein-coupled chemoattractant receptor activity
Exact source: GO:0001637
